Organism: Arabidopsis thaliana
Source: Gene Ontology annotations
Aspect: biological process
Evidence codes: IMP mutant phenotype

Genes annotated directly (2):
- HY5 (Basic-leucine zipper (bZIP) transcription factor family protein): acts upstream of or within, IMP PMID:17319847
- PIF3 (phytochrome interacting factor 3): acts upstream of or within, IMP PMID:17319847

Further genes annotated to more specific terms (4):
ANK6, GL3, PAP1, TT8

GO term: positive regulation of anthocyanin metabolic process
Any process that activates or increases the frequency, rate or extent of chemical reactions and pathways involving anthocyanins.
Identifier: GO:0031539
Synonyms: positive regulation of anthocyanin metabolism; up regulation of anthocyanin metabolic process; up-regulation of anthocyanin metabolic process; upregulation of anthocyanin metabolic process
Parent terms: is a positive regulation of metabolic process; is a regulation of anthocyanin metabolic process
Regulates: positively regulates anthocyanin-containing compound metabolic process
Child terms with annotated genes: positive regulation of anthocyanin biosynthetic process (4)
